TG(20:3n6/18:0/o-18:0)
Homo sapiens, Harmonizome dataset HMDB Metabolites of Enzymes

Link: http://www.hmdb.ca/metabolites/HMDB53700
Set type: metabolite
Association: protein-metabolite associations by manual literature curation
Measurement: association by literature curation

Genes (34):
- APOA1 (apolipoprotein A1)
- APOA4 (apolipoprotein A4)
- APOA5 (apolipoprotein A5)
- APOB (apolipoprotein B)
- APOC3 (apolipoprotein C3)
- APOE (apolipoprotein E)
- CD36 (CD36 molecule (CD36 blood group))
- CEL (carboxyl ester lipase)
- CES1 (carboxylesterase 1)
- CETP (cholesteryl ester transfer protein)
- CPT1A (carnitine palmitoyltransferase 1A)
- CPT1B (carnitine palmitoyltransferase 1B)
- CPT2 (carnitine palmitoyltransferase 2)
- DGAT1 (diacylglycerol O-acyltransferase 1)
- DGAT2 (diacylglycerol O-acyltransferase 2)
- LIPA (lipase A, lysosomal acid type)
- LIPC (lipase C, hepatic type)
- LIPE (lipase E, hormone sensitive type)
- LIPF (lipase F, gastric type)
- LIPG (lipase G, endothelial type)
- LPL (lipoprotein lipase)
- MGLL (monoglyceride lipase)
- MOGAT1 (monoacylglycerol O-acyltransferase 1)
- MOGAT2 (monoacylglycerol O-acyltransferase 2)
- MOGAT3 (monoacylglycerol O-acyltransferase 3)
- MTTP (microsomal triglyceride transfer protein)
- P4HB (prolyl 4-hydroxylase subunit beta)
- PLB1 (phospholipase B1)
- PNLIP (pancreatic lipase)
- PNLIPRP1 (pancreatic lipase related protein 1)
- PNLIPRP2 (pancreatic lipase related protein 2 (gene/pseudogene))
- PNPLA3 (patatin like domain 3, 1-acylglycerol-3-phosphate O-acyltransferase)
- PNPLA4 (patatin like domain 4, phospholipase and triacylglycerol lipase)
- SLC27A1 (solute carrier family 27 member 1)
